Regulator: Trip6 (thyroid hormone receptor interactor 6)
Species: Mus musculus
Database: RegNetwork

Targets (6):
- Ripk2 (receptor (TNFRSF)-interacting serine-threonine kinase 2)
- Nod1 (nucleotide-binding oligomerization domain containing 1)
- Crk (Crk proto-oncogene, adaptor protein)
- Mef2c (myocyte enhancer factor 2C)
- Nherf2 (NHERF family PDZ scaffold protein 2)
- Tpm4 (tropomyosin 4)
